microRNA set: very-low-density lipoprotein particle clearance (GO:0034447)
Species: Homo sapiens
Database: miEAA, GO Annotations indirect mature

microRNAs (80):
- hsa-miR-5590-5p
- hsa-miR-1305
- hsa-miR-4776-3p
- hsa-miR-376c-3p
- hsa-miR-520g-3p
- hsa-miR-373-5p
- hsa-miR-561-3p
- hsa-miR-4433b-5p
- hsa-miR-616-5p
- hsa-miR-93-5p
- hsa-miR-17-5p
- hsa-miR-199a-3p
- hsa-miR-199a-5p
- hsa-miR-6072
- hsa-miR-493-3p
- hsa-miR-548au-5p
- hsa-miR-630
- hsa-miR-4774-3p
- hsa-miR-5007-3p
- hsa-miR-372-5p
- hsa-miR-3161
- hsa-miR-5189-3p
- hsa-miR-548s
- hsa-miR-548bb-5p
- hsa-miR-4659a-5p
- hsa-miR-548ad-5p
- hsa-miR-129-5p
- hsa-miR-548a-5p
- hsa-miR-548aq-5p
- hsa-miR-4686
- hsa-miR-548ak
- hsa-miR-4433a-5p
- hsa-miR-100-3p
- hsa-miR-548am-5p
- hsa-miR-2355-3p
- hsa-miR-548w
- hsa-miR-6828-3p
- hsa-miR-409-5p
- hsa-miR-548ay-5p
- hsa-miR-607
- hsa-miR-559
- hsa-miR-548i
- hsa-miR-335-5p
- hsa-miR-676-3p
- hsa-miR-548ae-5p
- hsa-miR-548o-5p
- hsa-miR-4280
- hsa-miR-548as-5p
- hsa-miR-520h
- hsa-miR-4659b-5p
- hsa-miR-3973
- hsa-miR-6818-3p
- hsa-miR-548ap-5p
- hsa-miR-371a-5p
- hsa-miR-3926
- hsa-miR-5680
- hsa-miR-664a-3p
- hsa-miR-4312
- hsa-miR-548ar-5p
- hsa-miR-6891-3p
- hsa-miR-130b-3p
- hsa-miR-548y
- hsa-miR-548j-5p
- hsa-miR-1279
- hsa-miR-548ab
- hsa-miR-548d-5p
- hsa-miR-371b-5p
- hsa-miR-135a-5p
- hsa-miR-1908-5p
- hsa-miR-2681-5p
- hsa-miR-548b-5p
- hsa-miR-3152-5p
- hsa-miR-32-3p
- hsa-miR-338-5p
- hsa-miR-767-3p
- hsa-miR-548h-5p
- hsa-miR-4646-3p
- hsa-miR-548c-5p
- hsa-miR-5197-5p
- hsa-miR-643
